metal ion transport
Candidozyma auris, Gene Ontology annotations

The directed movement of metal ions, any metal ion with an electric charge, into, out of or within a cell, or between cells, by means of some agent such as a transporter or pore.

Identifier: GO:0030001
Parent terms: is a monoatomic cation transport
Child terms with annotated genes: transition metal ion transport (20); potassium ion transport (4); sodium ion transport (7); calcium ion transport (6); magnesium ion transport (5)
Aspect: biological process
Evidence codes: IEA electronic annotation

Genes annotated directly: acts upstream of or within, IEA (19):
B9J08_000003, CJI97_001444, CJI97_002891, CJI97_003732, B9J08_003040, B9J08_004012, CJI97_003416, CJI97_001026, B9J08_002199, B9J08_002836, B9J08_001185, B9J08_002789, CJI97_001421, CJI97_004011, B9J08_003341, CJI97_002035, B9J08_003657, CJI97_000010, B9J08_001162

Further genes annotated to more specific terms (33):
- B9J08_000002
- B9J08_000258
- B9J08_000418
- B9J08_000473
- B9J08_000517
- B9J08_001183
- B9J08_001856
- B9J08_002080
- B9J08_002108
- B9J08_002110
- B9J08_002173
- B9J08_002464
- B9J08_002725
- B9J08_002950
- B9J08_003002
- B9J08_003518
- B9J08_003529
- B9J08_003776
- B9J08_004593
- B9J08_005395
- CCH1 (Cch1p)
- CJI97_000259
- CJI97_000263
- CJI97_000494
- CJI97_000678
- CJI97_000855
- CJI97_002271
- CJI97_002493
- CJI97_002517
- CJI97_003591
- CJI97_004859
- CJI97_005478
- PMR1 (Ca(2+)/Mn(2+)-transporting P-type ATPase PMR1)
